Organism: Sus scrofa
Source: Gene Ontology annotations
Aspect: biological process
Evidence codes: IEA electronic annotation

Genes annotated directly (1):
- SUPT6H (SPT6 homolog, histone chaperone and transcription elongation factor): involved in, IEA

Further genes annotated to more specific terms (17):
- CLCF1 (cardiotrophin like cytokine factor 1)
- HMCES (5-hydroxymethylcytosine binding, ES cell specific)
- KMT5C (lysine methyltransferase 5C)
- MAD2L2 (mitotic arrest deficient 2 like 2)
- MSH2 (mutS homolog 2)
- PARP3 (poly(ADP-ribose) polymerase family member 3)
- PAXIP1 (PAX interacting protein 1)
- PMS2 (PMS1 homolog 2, mismatch repair system component)
- RIF1 (replication timing regulatory factor 1)
- SHLD1 (shieldin complex subunit 1)
- SHLD2 (shieldin complex subunit 2)
- SHLD3 (shieldin complex subunit 3)
- SLC15A4 (solute carrier family 15 member 4)
- TFRC (transferrin receptor)
- TGFB1 (transforming growth factor beta 1)
- TNFSF13 (TNF superfamily member 13)
- TP53BP1 (tumor protein p53 binding protein 1)

GO term: regulation of isotype switching
Any process that modulates the frequency, rate or extent of isotype switching.
Identifier: GO:0045191
Synonyms: regulation of class switch recombination; regulation of class switching; regulation of isotype switch recombination
Parent terms: is a regulation of DNA recombination; is a regulation of immunoglobulin production; is a regulation of immunoglobulin mediated immune response; is a regulation of B cell activation
Regulates: regulates isotype switching
Child terms with annotated genes: negative regulation of isotype switching (1); positive regulation of isotype switching (15); regulation of isotype switching to IgE isotypes (1); regulation of isotype switching to IgA isotypes (4); regulation of isotype switching to IgG isotypes (4)
